NPNT (Homo sapiens): relations recorded in curated interaction databases

NPNT interacts with CRLF1 (BioGRID) [PMID 33961781]; ESR2 (BioGRID) [PMID 29509190]; INS (BioGRID) [PMID 32457219]; ITGA8 (BioGRID) [PMID 11470831]; NOTCH2 (BioGRID) [PMID 33961781]; NPM2 (HPRD) [PMID 11470831]; TAL1 (BioGRID) [PMID 33961781]; WDR76 (BioGRID) [PMID 31353912].